Organism: Homo sapiens
Source: DisGeNET, all sources
Class: Mental or Behavioral Dysfunction

Score below 0.1, mostly text-mined (20):
MCL1 SLC6A4 COMT AVP AVPR1A BDNF DRD4 NR5A1 HTR1A HTR2A IGF2 LEP MC4R WASF1 ADIPOQ HDAC4 WASF2 ATP8A2 INO80B NT5C1B

Disease: Eating disorder symptom
UMLS: C0855228
